# chondrocyte differentiation involved in endochondral bone morphogenesis

Organism: Canis lupus familiaris
Source: Gene Ontology annotations
Aspect: biological process
Evidence codes: ISS sequence or structural similarity

The process in which a chondroblast acquires specialized structural and/or functional features of a chondrocyte that will contribute to the development of a bone. A chondrocyte is a polymorphic cell that forms cartilage.

Genes annotated directly (1):
- SOX9 (SRY-box transcription factor 9): involved in, ISS

Further genes annotated to more specific terms (2):
ATF2, NPPC

Identifier: GO:0003413
Parent terms: is a chondrocyte differentiation; part of cartilage development involved in endochondral bone morphogenesis
Child terms with annotated genes: growth plate cartilage chondrocyte differentiation (3); chondrocyte development involved in endochondral bone morphogenesis (1)
